Gene set: PMC7728446-elife-59445-data6.xlsx-Reseed Up Down genes-Downreulgated And Upreuglated Genes In Reseed Vs Gastruloid
Species: Homo sapiens
Database: Enrichr library Rummagene signatures
Study: PMC7728446
Set type: gene sets mined from supplementary tables of open-access papers
Resource: https://rummagene.com/

Labelled up (527):
ABCF1, ACIN1, ACO1, ACVR2B, ADSS2, AFDN, AIF1L, AK4, AK4P3, AKAP9, ALDH3A2, ANKRD11, ANP32E, AP1M2, APLP2, APP, APPL1, ARFGEF1, ARGLU1, ARID1A, ASCC3, ASNS, ASPM, ATG101, ATP1A1,
ATP5IF1, ATP5PD, ATXN7L3B, AZIN1, B3GNT2, BASP1, BCLAF1, BDP1, BEX1, BEX2, BOD1L1, BPTF, BRD4, BUB1B, CALB1, CANX, CARHSP1, CBR1, CBS, CBX1, CBX5, CCAR1, CCDC186, CCDC6, CCND2,
CD9, CDA, CDC5L, CDH1, CDK11A, CDK11B, CDV3, CDYL, CEBPZ, CELF1, CENPE, CENPF, CEP350, CER1, CFAP20, CFAP36, CFAP97, CFDP1, CHD2, CHD4, CHMP2B, CKAP2, CLDN10, CLDN6, CLDN7,
CLIC4, CLINT1, CLTC, CLU, CNMD, CNOT1, CNTNAP2, COCH, COX16, COX7C, CRABP1, CTBP2, CTCF, CTSC, CTSL, CTSV, CWF19L2, CXADR, CYP26A1, DBI, DCPH1, DDT, DDTL, DDX17, DDX21,
DDX46, DEK, DENR, DESI2, DHCR24, DHX36, DIAPH2, DICER1, DIO3, DLGAP5, DMKN, DNAJC21, DNMT1, DNMT3B, DPPA4, DPYSL3, DSP, DST, EIF3A, EIF4A1, EIF4G1, EIF5B, ELF2, ENAH, ENC1,
EOMES, EPAS1, EPB41, EPCAM, EPRS1, ERICH1, ESRP1, ETV1, EZR, F11R, FAAP20, FAM133A, FAM133B, FAM162A, FBL, FCF1, FERMT2, FEZ1, FGF17, FGFBP3, FNBP1L, FST, FUS, G2E3, G3BP1,
GABARAPL1, GABARAPL3, GABRB3, GAL, GATD3, GDF3, GGCT, GJA1, GNAS, GOLGA4, GOLGB1, GOT2, GSTT1, GTF2I, H1-2, H1-3, H1-4, H4C1, H4C11, H4C12, H4C13, H4C14, H4C15, H4C16, H4C2,
H4C3, H4C4, H4C5, H4C6, H4C8, H4C9, HACD3, HDGF, HDGFL3, HEBP2, HELLS, HERC2, HMGB3, HMGN5, HNRNPA3, HNRNPAB, HNRNPD, HNRNPU, HPGD, HSD17B4, HSP90AA1, HSP90AA4P, HSP90AB1, HSP90AB3P, HSP90B1,
HSP90B2P, HSPB1, HSPD1, HSPH1, HUWE1, HYOU1, ICE1, ID1, IFITM1, IFITM3, IGF2BP2, IGFBP2, IGFBP3, ILF3, IPO5, IPO7, IQGAP1, ISL1, ITGB1, ITGB5, ITM2B, IVNS1ABP, JMJD1C, KAT7, KDM5B,
KHDRBS1, KHDRBS3, KIF1A, KIF21A, KIF2A, KNOP1, KPNA4, KPNB1, L1TD1, LAMC1, LBH, LIMA1, LIN28A, LMNB1, LMO4, LRPPRC, LRRN1, LUC7L3, MAD2L2, MAP1B, MARCKS, MARCKSL1, MATR3, MCM3, MDN1,
MESD, MFAP4, MFGE8, MIDN, MIER1, MIF, MIXL1, MKI67, MLEC, MRPL23, MRPL57, MSH2, MSH6, MSX2, MT-ATP6, MT-ATP8, MT-CO1, MT-ND1, MT-ND2, MT-ND3, MT-ND4, MT-ND4L, MT-ND5, MYDGF, MYO10,
MYSM1, NAA38, NANOG, NANOGP1, NANOGP8, NAP1L1, NARS1, NASP, NCBP3, NCKAP1, NDUFB4, NEFM, NIPBL, NLN, NOP58, NPM3, NQO2, NR6A1, NRDC, NT5DC2, NTS, NUCKS1, NUCLEOLIN, NUFIP2, OAZ2,
OCIAD2, OGA, P3H2, PABPC1, PABPC3, PAK1, PARP1, PAWR, PBRM1, PBX1, PCBP1, PCBP2, PCDH10, PCM1, PDPN, PGM1, PHGDH, PIM2, PLA2G2A, PLAAT3, PLPP1, PLPP2, PLPP5, PMAIP1, PNISR,
PNN, PNP, POLR3G, POU5F1, POU5F1B, PPP1R12A, PPP1R3B, PPP2R2A, PRKCI, PRKDC, PRP4K, PRPF6, PRRC2B, PRRC2C, PSAP, PSIP1, PSME1, PTBP3, PTN, PTP4A2, PTPN11, PTPRF, PTPRZ1, PUM1, PUM3,
PYCARD, PYM1, QKI, QSER1, RAB11FIP1, RAB13, RAB15, RAB25, RAB3B, RAD21, RAD50, RALBP1, RANBP2, RARRES2, RBBP4, RBM25, RBM26, RBM27, RBM39, RBMS1, RBPJ, RCC2, REST, RIF1, RNF187,
RNF213, RNMT, ROMO1, RPL17, RPS8, RRAS2, RRBP1, RTN3, RTN4, RYBP, SACS, SARAF, SCD, SCG3, SCGB3A2, SEMA6A, SEPHS1, SEPHS2, SERBP1, SERPINB9, SERPINE2, SESN3, SET, SETSIP, SF3B1,
SF3B6, SFPQ, SFRP1, SFRP2, SHISAL2B, SHOC2, SLC16A1, SLC25A13, SLC38A1, SLC38A2, SLC39A10, SLC3A2, SLC4A7, SLC7A5, SLC7A8, SLF1, SLTM, SMAD5, SMARCA5, SMARCC1, SMC1A, SNU13, SOCS4, SON, SOX17,
SOX2, SOX4, SPAG9, SPATS2L, SPINT2, SPTBN1, SRRM1, SRRM2, STAG2, STOM, STRBP, STT3B, SUDS3, SUPT16H, SUPT5H, SVBP, SYNE2, TAF15, TAGLN2, TAOK1, TARS1, TBCA, TBL1XR1, TCEA1, TCF4,
TCOF1, TDG, TEAD1, TERF1, TET1, TFAM, TFAP2A, TIMCC, TJP1, TLE1, TLE4, TM9SF3, TMEM54, TMOD3, TMPO, TNRC6B, TOMM7, TOP1, TOP2A, TOP2B, TP53BP1, TPD52, TPM3, TPR, TPX2,
TRDN, TRIM24, TRIM28, TRIM71, TRIML2, TSTD1, TTF2, TUBB2A, TUBB2B, TUG1, U2AF1, U2SURP, UBE2K, UBR5, UCHL1, UGP2, UPF2, UPF3B, UQCC3, USP34, USP44, USP48, USP7, USP9X, UTP4,
VAT1, VCAN, VRTN, VSNL1, WAPL, WASL, WFDC2, WLS, XPO1, XRCC5, YBX3, YTHDC1, YWHAZ, YY1, ZC3H13, ZC3HAV1, ZFP36L1, ZFP42, ZIC2, ZMAT2, ZMYM2, ZNF207, ZNF326, ZNF638, ZNF770,
ZPR1, ZRANB2
